Structure: anatomical structure
Species: Danio rerio
Database: Alliance of Genome Resources curated wild-type expression
Description: Zebrafish anatomical entity that has inherent 3D shape and is generated by coordinated expression of the organism's own genome.
Identifier: ZFA:0000037
Synonyms: anatomical structures
Parent terms: is a independent continuant; is a zebrafish anatomical entity
Child terms with annotated genes: extraembryonic structure (1); acellular anatomical structure (127); compound organ (8916); whole organism (12806); embryonic structure (3546); organism subdivision (6641); portion of tissue (7017); multi-tissue structure (6719); anatomical group (9693); groove (57); neuraxis flexure (1); anatomical conduit (85); cell (3033)
Aspect: zebrafish anatomy
Further genes annotated only to more specific terms: 12734

Genes expressed here (170):
- dharma: (Blastula:Oblong, RNA in situ) PMID:28829046; (Blastula:Sphere, RNA in situ) PMID:28928283; 1 more
- nlrp16: (Larval:Protruding-mouth, RNA in situ) PMID:28747644
- igfbp2b: (Larval:Days 21-29, RT-PCR); (Larval:Days 14-20, RT-PCR); 1 more
- sh3bgrl: (Gastrula:50%-epiboly, RNA in situ) PMID:27233781
- dnah9: (Pharyngula:Prim-15, RNA in situ) PMID:29741156
- fosl1a: (Larval:Protruding-mouth, RNA in situ) PMID:28747644
- cxcl12a: (Segmentation:5-9 somites, RNA in situ) PMID:23382464; (Segmentation:10-13 somites, RNA in situ) PMID:23382464
- klf11b: (Pharyngula:Prim-5, RNA in situ) PMID:26015096; (Pharyngula:Prim-25, RNA in situ) PMID:26015096
- hoxd4a: (Segmentation:1-4 somites, RNA in situ) PMID:23937294
- wnt5b: (Segmentation:1-4 somites, RNA in situ) PMID:24008197; (Gastrula:Bud, RNA in situ) PMID:24008197; 1 more
- myclb: (Pharyngula:Prim-5, RNA in situ) PMID:24643012
- dnah5: (Pharyngula:Prim-15, RNA in situ) PMID:29741156
- pax3a: (Segmentation:1-4 somites, RNA in situ) PMID:22427906
- chtf18: (Pharyngula:Prim-5, RNA in situ) PMID:24989799
- tbx6 (T-box transcription factor 6): (Gastrula:90%-epiboly, RNA in situ) PMID:28302747; (Segmentation:5-9 somites, RNA in situ) PMID:25605329
- vdac2: (Hatching:Long-pec, RNA in situ) PMID:25588501; (Pharyngula:Prim-5, RNA in situ) PMID:25588501; 3 more
- tbx20: (Larval:Protruding-mouth, RNA in situ) PMID:27907103
- snai1b (snail family zinc finger 1b): (Segmentation:5-9 somites, RNA in situ) PMID:24380799; (Segmentation:20-25 somites, RNA in situ) PMID:28880281
- il10 (interleukin 10): (Larval:Days 7-13, RT-PCR); (Larval:Days 14-20, RT-PCR); 1 more
- egr2b: (Segmentation:14-19 somites, RNA in situ) PMID:26529121
- hhip: (Pharyngula:Prim-5, RNA in situ) PMID:24385484
- dnah2: (Pharyngula:Prim-15, RNA in situ) PMID:29741156
- fmnl3: (Pharyngula:Prim-5, RNA in situ) PMID:25533206
- sod1: (Larval:Days 21-29, RT-PCR); (Larval:Days 14-20, RT-PCR); 1 more
- nkx2.7: (Segmentation:5-9 somites, RNA in situ) PMID:23650201
- myog: (Pharyngula:Prim-5, RNA in situ) PMID:21288905
- rab5aa: (Pharyngula:Prim-5, RNA in situ) PMID:25478908
- rrs1: (Pharyngula:Prim-5, RNA in situ) PMID:29225165
- otx2b: (Segmentation:5-9 somites, RNA in situ) PMID:25605329; (Gastrula:75%-epiboly, RNA in situ) PMID:28928283; 1 more
- sall4: (Segmentation:10-13 somites, RNA in situ) PMID:24286030
- rrm2b: (Pharyngula:Prim-5, RNA in situ) PMID:24989799
- fmnl2b: (Pharyngula:Prim-15, RNA in situ) PMID:25584797
- rad23b: (Pharyngula:Prim-5, RNA in situ) PMID:24989799
- slc2a1a (solute carrier family 2 member 1a): (Larval:Day 4, RNA in situ) PMID:26917594
- dkk1b: (Blastula:High, RNA in situ) PMID:11044603; (Segmentation:1-4 somites, RNA in situ) PMID:11044603
- gata2a: (Gastrula:Shield, RNA in situ) PMID:28928283; (Pharyngula:Prim-5, RNA in situ) PMID:26674644; 1 more
- igf2a: (Larval:Days 14-20, RT-PCR); (Larval:Days 7-13, RT-PCR); 1 more
- klf5a: (Pharyngula:Prim-25, RNA in situ) PMID:26015096; (Pharyngula:Prim-5, RNA in situ) PMID:26015096
- aldh1a2: (Larval:Protruding-mouth, RNA in situ) PMID:15967793; (Gastrula:Bud, RNA in situ) PMID:24008197; 2 more
- sod2: (Larval:Days 21-29, RT-PCR); (Larval:Days 14-20, RT-PCR); 1 more
- ranbp10: (Pharyngula:Prim-5, RNA in situ) PMID:28924386
- hbegfa: (Larval:Protruding-mouth, RNA in situ) PMID:28747644
- bhik: (Blastula:30%-epiboly, RNA in situ) PMID:25478908; (Gastrula:Bud, RNA in situ) PMID:25478908; 5 more
- meis3: (Segmentation:1-4 somites, RNA in situ) PMID:23937294
- tfap2a: (Gastrula:Shield, RNA in situ) PMID:21963426
- foxa2: (Gastrula:90%-epiboly, RNA in situ) PMID:23494967
- gsta.1 (glutathione S-transferase, alpha tandem duplicate 1): (Larval:Days 7-13, RT-PCR); (Larval:Days 21-29, RT-PCR); 1 more
- mixl1: (Blastula:Sphere, RNA in situ) PMID:10545242
- pdgfra: (Segmentation:10-13 somites, RNA in situ) PMID:28098558
- lef1: (Gastrula:Shield, RNA in situ) PMID:25074807
- gstt1b: (Segmentation:5-9 somites, RNA in situ) PMID:24586676; (Pharyngula:Prim-15, RNA in situ) PMID:24586676
- stk11: (Gastrula:Germ-ring, immunohistochemistry) PMID:27264935; (Gastrula:50%-epiboly, immunohistochemistry) PMID:27264935; 31 more
- cica: (Segmentation:5-9 somites, RNA in situ) PMID:25079045; (Gastrula:Bud, RNA in situ) PMID:25079045
- eve1: (Gastrula:Shield, RNA in situ) PMID:28928283
- ndr2: (Blastula:Dome, RNA in situ) PMID:25665164; (Gastrula:Shield, RNA in situ) PMID:25665164
- irf7: (Larval:Day 4, RNA in situ) PMID:27462426
- klf11a: (Pharyngula:Prim-5, RNA in situ) PMID:26015096; (Pharyngula:Prim-25, RNA in situ) PMID:26015096
- celf1: (Segmentation:5-9 somites, RNA in situ) PMID:24005864; (Gastrula:90%-epiboly, RNA in situ) PMID:24005864
- pcdh18a: (Gastrula:Bud, RNA in situ) PMID:24167711
- mstnb: (Larval:Days 14-20, RT-PCR); (Larval:Days 21-29, RT-PCR); 1 more
- tbxta (T-box transcription factor Ta): (Gastrula:Shield, RNA in situ) PMID:25869585; (Gastrula:Shield, RNA in situ) PMID:24008197; 6 more
- dnah6: (Pharyngula:Prim-15, RNA in situ) PMID:29741156
- foxa: (Pharyngula:Prim-5, RNA in situ) PMID:24385484
- nkx2-1 (NK2 homeobox 1): (Segmentation:5-9 somites, RNA in situ) PMID:19465602
- dnah3: (Pharyngula:Prim-15, RNA in situ) PMID:29741156
- tnfb: (Larval:Protruding-mouth, RNA in situ) PMID:28747644
- mycb: (Larval:Day 5, RNA in situ) PMID:27351484; (Pharyngula:Prim-5, RNA in situ) PMID:24643012
- fmnl2a (formin like 2a): (Pharyngula:Prim-15, RNA in situ) PMID:25584797
- msx1b: (Segmentation:1-4 somites, RNA in situ) PMID:22427906
- setd7: (Segmentation:20-25 somites, RNA in situ) PMID:25997738
- cicb: (Gastrula:Bud, RNA in situ) PMID:25079045
- lft1: (Hatching:Long-pec, RNA in situ) PMID:27216296; (Blastula:Dome, RNA in situ) PMID:25665164
- myca: (Pharyngula:Prim-5, RNA in situ) PMID:24643012; (Larval:Day 5, RNA in situ) PMID:24586676
- bmp2b: (Gastrula:Shield, RNA in situ) PMID:23494967; (Gastrula:50%-epiboly, RNA in situ) PMID:28928283
- csf3r: (Segmentation:26+ somites, RNA in situ) PMID:30455199; (Segmentation:14-19 somites, RNA in situ) PMID:30455199; 1 more
- gstt1a: (Segmentation:26+ somites, RNA in situ) PMID:24586676; (Pharyngula:Prim-15, RNA in situ) PMID:24586676
- npy: (Hatching:Long-pec, RNA in situ) PMID:29329911
- grk3 (G protein-coupled receptor kinase 3): (Segmentation:20-25 somites, immunohistochemistry) PMID:27113758
- nrxn1a: (Hatching:Long-pec, RNA in situ) PMID:27146468; (Larval:Protruding-mouth, RNA in situ) PMID:27146468; 1 more
- prmt6: (Gastrula:Bud, RNA in situ) PMID:26487724
- znf703: (Gastrula:90%-epiboly, RNA in situ) PMID:26327644; (Segmentation:20-25 somites, RNA in situ) PMID:26327644
- smoc2: (Segmentation:10-13 somites, RNA in situ) PMID:25044883
- mustn1a: (Larval:Protruding-mouth, RNA in situ) PMID:27565701
- msrb3: (Pharyngula:Prim-5, RNA in situ) PMID:26505252; (Segmentation:5-9 somites, RNA in situ) PMID:26505252
- cdx4: (Gastrula:Shield, RNA in situ) PMID:24008197; (Gastrula:90%-epiboly, RNA in situ) PMID:22100263; 3 more
- hoxb5b: (Segmentation:14-19 somites, RNA in situ) PMID:26394147
- plk2b: (Segmentation:5-9 somites, RNA in situ) PMID:20625580
- cyp26a1: (Segmentation:14-19 somites, RNA in situ) PMID:26394147
- mpi: (Pharyngula:Prim-5, RNA in situ) PMID:28924386
- mdkb: (Gastrula:75%-epiboly, RNA in situ) PMID:11133157; (Gastrula:Shield, RNA in situ) PMID:11133157
- nkx2.2a: (Pharyngula:Prim-5, RNA in situ) PMID:25104355; (Segmentation:5-9 somites, RNA in situ) PMID:19465602
- ctss2.2: (Larval:Days 7-13, RT-PCR); (Larval:Days 14-20, RT-PCR); 1 more
- cdx1a: (Gastrula:Shield, RNA in situ) PMID:24008197; (Segmentation:1-4 somites, RNA in situ) PMID:24008197; 1 more
- ndr1: (Gastrula:Shield, RNA in situ) PMID:25665164
- cavin1a: (Segmentation:10-13 somites, RNA in situ) PMID:26323694
- gsc: (Blastula:1k-cell, RNA in situ) PMID:25869585; (Gastrula:Shield, RNA in situ) PMID:28928283; 5 more
- fscn1a: (Blastula:1k-cell, immunohistochemistry) PMID:27545838; (Zygote:1-cell, immunohistochemistry) PMID:27545838; 4 more
- klf5b (KLF transcription factor 5b): (Pharyngula:Prim-25, RNA in situ) PMID:26015096; (Pharyngula:Prim-5, RNA in situ) PMID:26015096
- igf1rb: (Larval:Days 14-20, RT-PCR); (Larval:Days 21-29, RT-PCR); 1 more
- bmp4: (Gastrula:50%-epiboly, RNA in situ) PMID:28928283; (Segmentation:1-4 somites, RNA in situ) PMID:22427906; 6 more
- foxi1: (Gastrula:50%-epiboly, RNA in situ) PMID:12538519; (Blastula:Dome, RNA in situ) PMID:12702667; 1 more
- dnmt1 (DNA methyltransferase 1): (Pharyngula:Prim-5, RNA in situ) PMID:24989799
- birc5a: (Hatching:Long-pec, RNA in situ) PMID:19439659
- wls: (Gastrula:90%-epiboly, RNA in situ) PMID:26116173
- sp5a: (Segmentation:10-13 somites, RNA in situ) PMID:24462977
- topbp1: (Larval:Protruding-mouth, RNA in situ) PMID:26131719; (Hatching:Long-pec, RNA in situ) PMID:26131719; 5 more
- lft2: (Gastrula:Shield, RNA in situ) PMID:25135198
- junbb: (Larval:Protruding-mouth, RNA in situ) PMID:28747644
- fgf3: (Gastrula:75%-epiboly, RNA in situ) PMID:26041917
- edn1: (Segmentation:20-25 somites, RNA in situ) PMID:16759393
- litaf: (Larval:Days 14-20, RT-PCR); (Larval:Days 21-29, RT-PCR); 1 more
- wnt8a: (Gastrula:Bud, RNA in situ) PMID:24008197; (Gastrula:Shield, RNA in situ) PMID:24008197; 3 more
- ldha: (Larval:Day 4, RNA in situ) PMID:26917594
- mycla (MYCL proto-oncogene, bHLH transcription factor a): (Pharyngula:Prim-5, RNA in situ) PMID:24643012
- axin2: (Gastrula:75%-epiboly, RNA in situ) PMID:25556612; (Gastrula:Shield, RNA in situ) PMID:25074807; 2 more
- egr3 (early growth response 3): (Larval:Protruding-mouth, RNA in situ) PMID:28747644
- ptch2 (patched 2): (Gastrula:Bud, RNA in situ) PMID:24385484; (Pharyngula:Prim-5, RNA in situ) PMID:25104355; 2 more
- klf5l: (Pharyngula:Prim-25, RNA in situ) PMID:26015096; (Pharyngula:Prim-5, RNA in situ) PMID:26015096
- dnah9l: (Pharyngula:Prim-15, RNA in situ) PMID:29741156
- zgc:153115: (Pharyngula:Prim-5, RNA in situ) PMID:26015096; (Pharyngula:Prim-25, RNA in situ) PMID:26015096
- il1b: (Larval:Days 21-29, RT-PCR); (Larval:Days 7-13, RT-PCR); 1 more
- chrd: (Gastrula:Bud, RNA in situ) PMID:24008197; (Gastrula:Shield, RNA in situ) PMID:24008197; 2 more
- ier2a: (Larval:Protruding-mouth, RNA in situ) PMID:28747644
- col6a1: (Hatching:Long-pec, RNA in situ) PMID:26221953
- emx3: (Segmentation:14-19 somites, RNA in situ) PMID:26529121
- hoxb8b: (Pharyngula:Prim-5, RNA in situ) PMID:25223788
- ryk: (Pharyngula:Prim-5, RNA in situ) PMID:27146468; (Hatching:Long-pec, RNA in situ) PMID:27146468; 1 more
- cnbpa: (Segmentation:10-13 somites, RNA in situ) PMID:23667590; (Pharyngula:Prim-5, RNA in situ) PMID:23667590
- tinagl1: (Segmentation:26+ somites, RNA in situ) PMID:27243669; (Segmentation:10-13 somites, RNA in situ) PMID:27243669
- si:ch211-117k10.3: (Pharyngula:Prim-25, RNA in situ) PMID:26015096; (Pharyngula:Prim-5, RNA in situ) PMID:26015096
- flt4: (Pharyngula:Prim-5, RNA in situ) PMID:25533206
- tdgf1: (Gastrula:75%-epiboly, RNA in situ) PMID:17647295
- fezf2: (Pharyngula:Prim-5, RNA in situ) PMID:27146468; (Larval:Protruding-mouth, RNA in situ) PMID:27146468; 1 more
- foxa3: (Blastula:Dome, RNA in situ) PMID:25869585; (Blastula:1k-cell, RNA in situ) PMID:25869585; 1 more
- ren: (Larval:Protruding-mouth, RNA in situ) PMID:15520368
- ccng1 (cyclin G1): (Pharyngula:Prim-5, RNA in situ) PMID:29225165
- gata3: (Pharyngula:Prim-5, RNA in situ) PMID:23168169
- pes1: (Pharyngula:Prim-5, RNA in situ) PMID:29225165
- klf9: (Pharyngula:Prim-5, RNA in situ) PMID:26015096; (Pharyngula:Prim-25, RNA in situ) PMID:26015096
- dhrs3a: (Segmentation:14-19 somites, RNA in situ) PMID:26394147
- klf10: (Pharyngula:Prim-25, RNA in situ) PMID:26015096; (Pharyngula:Prim-5, RNA in situ) PMID:26015096
- elovl1b: (Cleavage:64-cell, RNA in situ) PMID:27078170
- bop1: (Pharyngula:Prim-5, RNA in situ) PMID:29225165
- hexim1: (Pharyngula:Prim-25, RNA in situ) PMID:27058786; (Larval:Protruding-mouth, RNA in situ) PMID:27058786; 2 more
- mpv17l2: (Larval:Protruding-mouth, RNA in situ) PMID:30833296
- sp5l: (Gastrula:75%-epiboly, RNA in situ) PMID:28302747; (Segmentation:10-13 somites, RNA in situ) PMID:24462977; 1 more
- ptch1: (Segmentation:5-9 somites, RNA in situ) PMID:19465602
- tp53: (Segmentation:26+ somites, RNA in situ) PMID:19656853
- gnl3: (Pharyngula:Prim-5, RNA in situ) PMID:29225165
- myod1: (Segmentation:14-19 somites, RNA in situ) PMID:26529121
- eif3hb: (Hatching:Long-pec, RNA in situ) PMID:20503360
- dnah5l: (Pharyngula:Prim-15, RNA in situ) PMID:29741156
- hoxb1a: (Segmentation:1-4 somites, RNA in situ) PMID:23937294
- hnf1ba: (Segmentation:1-4 somites, RNA in situ) PMID:23937294
- ventx: (Gastrula:90%-epiboly, RNA in situ) PMID:22100263; (Gastrula:Shield, RNA in situ) PMID:25605329
- fgf8a: (Segmentation:1-4 somites, RNA in situ) PMID:24008197; (Gastrula:Shield, RNA in situ) PMID:24008197; 1 more
- cxcl8b.1: (Larval:Days 7-13, RT-PCR); (Larval:Days 21-29, RT-PCR); 1 more
- igf1: (Larval:Days 7-13, RT-PCR); (Larval:Days 21-29, RT-PCR); 1 more
- pdgfrb: (Larval:Protruding-mouth, RNA in situ) PMID:25533206
- ved: (Gastrula:Shield, RNA in situ) PMID:25605329
- efnb2a: (Blastula:Dome, RNA in situ) PMID:25869585; (Blastula:1k-cell, RNA in situ) PMID:25869585; 1 more
- piezo1: (Pharyngula:Prim-5, RNA in situ) PMID:25533206
- vox (ventral homeobox): (Segmentation:10-13 somites, RNA in situ) PMID:25044883
- elovl1a: (Cleavage:64-cell, RNA in situ) PMID:27078170; (Gastrula:Shield, RNA in situ) PMID:27078170
- mych: (Pharyngula:Prim-5, RNA in situ) PMID:24643012
- ndrg4: (Hatching:Long-pec, RNA in situ) PMID:27902705
- foxd3: (Segmentation:5-9 somites, RNA in situ) PMID:24380799
- smyd3: (Pharyngula:Prim-25, RNA in situ) PMID:25997738; (Segmentation:20-25 somites, RNA in situ) PMID:25997738
- si:dkey-233k19.3: (Pharyngula:Prim-15, RNA in situ) PMID:29741156
- egr4: (Larval:Protruding-mouth, RNA in situ) PMID:28747644
